GO term: hyperosmotic response
Species: Dictyostelium discoideum
Database: Gene Ontology annotations
Description: Any process that results in a change in state or activity of a cell or an organism (in terms of movement, secretion, enzyme production, gene expression, etc.) as a result of detection of, or exposure to, a hyperosmotic environment, i.e. an environment with a higher concentration of solutes than the organism or cell.
Identifier: GO:0006972
Synonyms: HOG response; hypertonic response; response to hypertonicity
Parent terms: is a response to osmotic stress
Child terms with annotated genes: hyperosmotic salinity response (1); cellular hyperosmotic response (2)
Aspect: biological process
Evidence codes: IDA direct assay; IEA electronic annotation; IEP expression pattern; IGI genetic interaction; IMP mutant phenotype

Genes annotated directly (62):
- abcB1 (ABC transporter B family protein): acts upstream of or within, IEP PMID:17517120
- abcG21 (ABC transporter G family protein): acts upstream of or within, IEP PMID:17517120
- abpA (actin binding protein A): acts upstream of or within, IGI with abpC PMID:8937986
- abpC (actin binding protein): acts upstream of or within, IEP PMID:17517120; IGI with abpA PMID:8937986
- act1 (hypothetical protein): involved in, IEP PMID:17517120
- act11 (hypothetical protein): involved in, IEP PMID:17517120
- act12 (hypothetical protein): involved in, IEP PMID:17517120
- act13 (hypothetical protein): involved in, IEP PMID:17517120
- act14 (hypothetical protein): involved in, IEP PMID:17517120
- act15 (hypothetical protein): involved in, IEP PMID:17517120
- act16 (hypothetical protein): involved in, IEP PMID:17517120
- act19 (hypothetical protein): involved in, IEP PMID:17517120
- act2 (hypothetical protein): involved in, IEP PMID:17517120
- act20 (hypothetical protein): involved in, IEP PMID:17517120
- act21 (hypothetical protein): involved in, IEP PMID:17517120
- act4 (hypothetical protein): involved in, IEP PMID:17517120
- act5 (hypothetical protein): involved in, IEP PMID:17517120
- act6 (hypothetical protein): involved in, IEP PMID:17517120
- act7 (hypothetical protein): involved in, IEP PMID:17517120
- act8 (hypothetical protein): involved in, IEP PMID:17517120
- act9 (hypothetical protein): involved in, IEP PMID:17517120
- arpB (actin related protein 2): acts upstream of or within, IEP PMID:17517120
- cln3 (Batten's disease protein Cln3 family protein): acts upstream of or within, IMP PMID:30251676
- cofA (hypothetical protein): acts upstream of or within, IMP PMID:10421841
- comA (actin binding protein): acts upstream of or within, IMP PMID:12477791
- corA (WD-40 repeat-containing protein): acts upstream of or within, IEP PMID:17517120
- cpiC (cystatin A3): acts upstream of or within, IEP PMID:17517120
- cprA (cysteine proteinase 1): acts upstream of or within, IEP PMID:17517120
- DDB_G0267924 (Na+/K+ ATPase): acts upstream of or within, IEP PMID:17517120
- DDB_G0269418 (osmotically inducible family protein): acts upstream of or within, IEP PMID:17517120
- DDB_G0272783 (major facilitator superfamily protein): acts upstream of or within, IEP PMID:17517120
- DDB_G0274237 (DUF614 family protein): acts upstream of or within, IEP PMID:17517120
- DDB_G0277391 (cyclin-related 2 family protein): acts upstream of or within, IEP PMID:17517120
- DDB_G0277667 (cyclin domain-containing protein): acts upstream of or within, IEP PMID:17517120
- DDB_G0279829 (DUF1295 family protein): acts upstream of or within, IEP PMID:17517120
- dstC (signal transducer and activator of transcription family protein): acts upstream of or within, IEP PMID:17517120 | involved in, IDA PMID:12771188
- eIF4e (eukaryotic translation initiation factor 4E): acts upstream of or within, IEP PMID:17517120
- fcpA (hypothetical protein): acts upstream of or within, IEP PMID:17517120
- gapA (IQGAP-related protein): acts upstream of or within, IEP PMID:17517120
- hatA (actin binding protein): involved in, IMP PMID:11996675; IEA
- hatB (actin binding protein): involved in, IMP PMID:11996675; IEA
- hatC (actin binding protein): involved in, IEA
- krsA (MST subfamily kinase): acts upstream of or within, IMP PMID:17362909
- myoM (Rac guanyl-nucleotide exchange factor): acts upstream of or within, IMP PMID:11208126
- napA (component of SCAR regulatory complex): acts upstream of or within, IEP PMID:17517120
- pgtB (hypothetical protein): acts upstream of or within, IMP PMID:18996984
- pgtC (hypothetical protein): acts upstream of or within, IMP PMID:18996984
- proB (profilin II): acts upstream of or within, IEP PMID:17517120
- psmC4 (26S protease regulatory subunit 6B): acts upstream of or within, IEP PMID:17517120
- psmD11 (26S proteasome non-ATPase regulatory subunit 11): acts upstream of or within, IEP PMID:17517120
- psmD2 (26S proteasome non-ATPase regulatory subunit 2): acts upstream of or within, IEP PMID:17517120
- pyk3 (DPYK family protein kinase): acts upstream of or within, IGI with splB PMID:25143406
- rabR (Rab GTPase): acts upstream of or within, IEP PMID:17517120
- rapA (Ras GTPase): acts upstream of or within, IMP PMID:12186953
- rtoA (hypothetical protein): acts upstream of or within, IEP PMID:17517120
- sigF (hypothetical protein): acts upstream of or within, IEP PMID:17517120
- sigJ (hypothetical protein): acts upstream of or within, IEP PMID:17517120
- smt1 (hypothetical protein): acts upstream of or within, IEP PMID:17517120
- splB (protein kinase, TKL group): acts upstream of or within, IGI with pyk3 PMID:25143406
- svkA (STE20 family protein kinase): acts upstream of or within, IEP PMID:17517120
- vasP (vasodilator-stimulated phosphoprotein): acts upstream of or within, IDA PMID:20191567
- yakA (DYRK family protein kinase): acts upstream of or within, IEP PMID:21288957

Further genes annotated to more specific terms (3):
dhkJ, DDB_G0289571, adcA
